# M14.53 Erythrocytes

Organism: Homo sapiens
Source: BloodGen3 blood transcription modules
Method: co-expression across 16 blood transcriptome conditions

Genes (16):
- MARCHF8
- BCL2L1 (BCL2 like 1)
- BSG (basigin (Ok blood group))
- CDC34 (cell division cycle 34, ubiquitin conjugating enzyme)
- CHPT1 (choline phosphotransferase 1)
- FHL2 (four and a half LIM domains 2)
- GLRX5 (glutaredoxin 5)
- IGF2BP2 (insulin like growth factor 2 mRNA binding protein 2)
- KLF1 (KLF transcription factor 1)
- LOC650832
- LOC653778
- LOC654103
- MAP2K3 (mitogen-activated protein kinase kinase 3)
- RBM38 (RNA binding motif protein 38)
- RIOK3 (RIO kinase 3)
- TMEM63B (transmembrane protein 63B)

Module aggregate: A37
